# syndromic X-linked intellectual disability Pilorge type

Organism: Homo sapiens
Source: Alliance of Genome Resources disease annotations
Evidence codes: IAGP association of genotype and phenotype

A syndromic X-linked intellectual disability characterized by global developmental delay with variably impaired intellectual development, speech delay, and behavioral abnormalities including autism spectrum disorder that has material basis in heterozygous or hemizygous mutation in the GLRA2 gene on chromosome Xp22.

Associated genes (1):
- GLRA2 (glycine receptor alpha 2): implicated, IAGP

Identifier: DOID:0070422
Synonyms: MRXSP; syndromic X-linked intellectual developmental disorder, Pilorge type
Parent terms: is a syndromic X-linked intellectual disability
